increased cell population proliferation in postero-dorsal region
Xenopus laevis, Xenbase phenotype annotations

An increased occurrence of cell population proliferation in postero-dorsal region.

Identifier: XPO:0136525

Genes whose perturbation gives this phenotype (2):
- lif.L (LIF, interleukin 6 family cytokine L homeolog): mRNA injection PMID:30578761
- lif.S (LIF, interleukin 6 family cytokine S homeolog): mRNA injection PMID:30578761
